Gene set: Miconazole
Species: Homo sapiens
Database: Harmonizome dataset DrugBank Drug Targets
Description: A racemate composed of equimolar amounts of (R)- and (S)-miconazole. Used (as its nitrate salt) to treat skin infections such as athlete's foot, jock itch, ringworm and other fungal skin infections. It inhibits the synthesis of ergosterol, a critical component of fungal cell membranes. (Chemical Entities of Biological Interest Ontology, CHEBI_6923)
Link: http://www.drugbank.ca/drugs/DB01110
Set type: drug
Association: protein-drug associations by manual literature curation
Measurement: association by literature curation

Genes (19):
KCNN1, KCNH7, KCNMB1, CYP11B1, CYP2E1, KCNMB2, KCNMA1, CYP2A6, NOS3, CYP19A1, KCNH2, KCNN4, KCNN3, KCNH6, KCNMB3, KCNMB4, NOS2, KCNN2, CYP2B6
